Transcription factor: CREB3 (cAMP responsive element binding protein 3)
Species: Homo sapiens
Database: ChEA3 tissue library, pancreas
Content: genes co-expressed with the factor in samples of this tissue

Co-expressed genes (300):
RPP25L, MRPL27, CYB561D2, COMMD5, HSD17B10, SSNA1, TEN1, TMEM147, PRADC1, JAGN1, SEC13, EDF1, PSENEN, NELFE, PSMD8, NDUFB9, ATG101, RNF5, TOMM22, LSM2, MRPL54, DCTN3, MYDGF, RPS19BP1, C8orf76,
RBM4, CDK5, SNX17, SF3B5, TMEM18, CDK4, LMAN2, TMEM14C, MRPL17, COPRS, FDX2, C19orf53, ABT1, ZNF576, ELP6, MRPS18A, CCDC167, SLC25A11, TIMM17B, CUTA, PSMC3, MRPL14, TIMM13, TIMM29, SEC61B,
YIF1A, PELO, POLR2I, MRPS18B, FIBP, B9D1, ELOF1, ATP6V1F, SNU13, CCNQ, EXOSC4, TMEM141, MRPL2, EIF4EBP1, MEA1, SMIM29, TMEM203, RPP21, SDF2, URM1, PAFAH1B3, MRPL53, MTFP1, LSM4, MRPS24,
MRPS7, RANGRF, MRPL34, PRDX5, CHCHD2, HTRA2, ATOX1, COX7A2, LAGE3, POLR2E, COA3, MRPL49, NDUFAF3, SEC61G, YIPF3, SWI5, BRF2, BAD, RTL8B, ATRAID, COX8A, MICOS13, TRMT112, RNF7, NDUFB4,
MCAT, HINT2, NR2C2AP, ANAPC11, PSMA7, NDUFB7, HIGD2A, NDUFB6, UQCC2, FAM174C, ZDHHC4, SRA1, BANF1, DDRGK1, NXT1, NDUFS6, ATP6V0E1, COX6B1, DGCR6L, DGUOK, UXT, PRDX2, MPDU1, TMED1, POLR1H,
NUDT2, MRPS28, STOML2, TMA7, RP11-195F19.5, MRPS26, GSTO1, KRT10-AS1, FAM229B, TEX264, EIPR1, SLC25A26, MRPL23, PPIB, CHCHD5, SLC25A4, UQCR10, MTCH1, OAZ1, CD320, WDR83OS, COPS9, THAP7, FAM241B, UNC50,
MAD2L1BP, HINT1, PPP1R11, MRPL21, DNPH1, TBCB, VMA12, IMP3, RPS9, DMAC1, NFU1, GADD45GIP1, COX5B, PDHB, SYS1, WDR46, DDT, POLR2L, UQCRC1, TUSC2, UBL5, COX7A2L, RNF181, CLPP, IMP4,
NAXE, SMIM26, THAP8, NDUFA13, PRDX4, C11orf98, NDUFA11, TXNL4A, MTLN, ZDHHC12, SDHAF1, NDUFA8, SPCS1, NDUFS3, SAYSD1, COX6C, MRPL43, DYNLL1, MED8, NDUFB11, POP7, NDUFB2, TBCC, FAM162A, VPS25,
MYL6B, TMED9, RPSAP75, ATP6V1G1, CHMP5, CD2BP2, ORMDL2, SNF8, TMX2, SUCLG1, GPANK1, OCIAD2, COA4, SERF1B, TMEM70, TMEM14B, PREB, RAB5IF, TIMM10, LAMTOR4, POLR2F, OSTC, SMIM7, SLC35B1, NTMT1,
POLR3H, TAX1BP3, TRAPPC2B, MRPL28, RPS14, SELENOM, NDUFC1, CYC1, SELENOH, CISD3, NDUFA2, TMEM115, ALKBH7, ARL2, TOMM6, TIMM22, NFKBIL1, RBX1, MLH1, HAX1, SDF2L1, AKIP1, APRT, PRELID1, ADCK2,
NOP10, RABAC1, AP2S1, NUDC, TMEM191A, NUDT16L1, ELOB, SCAMP3, CSNK2B, DCXR, SNAPIN, TMEM42, SURF1, TMEM101, PDRG1, DERL2, PEPD, FKBPL, ECSIT, CRB3, CMC1, CEP15, ZNRD2, LAMTOR1, HSD17B14,
HDDC2, MED27, ETV2, ALG1, MRPS12, COX6A1, RPS5, ENHO, PUF60, SLC25A3, DNLZ, SDSL, SERP1, FANCF, MRPS16, PKIB, VPS72, SERTAD1, SMIM20, PEF1, ZMAT5, TMEM11, COMMD7, MZT2B, DRG1
